Organism: Rattus norvegicus
Source: Gene Ontology annotations
Aspect: biological process
Evidence codes: IDA direct assay; IMP mutant phenotype; ISO sequence orthology

Genes annotated directly (5):
- Cartpt (CART prepropeptide): involved in, IDA PMID:17706801
- Drd2 (dopamine receptor D2): involved in, IMP PMID:22394078
- Gla (galactosidase, alpha): involved in, IMP PMID:36660199
- Nts (neurotensin): involved in, IMP PMID:16882016
- Drd3 (dopamine receptor D3): involved in, IMP PMID:22394078

Shown not to apply (1):
- Gnb3 (G protein subunit beta 3): involved in, ISO

Further genes annotated to more specific terms (7):
- Arrdc3 (arrestin domain containing 3)
- Vps35 (VPS35 retromer complex component)
- Mecp2 (methyl CpG binding protein 2)
- Dbn1 (drebrin 1)
- Gria1 (glutamate ionotropic receptor AMPA type subunit 1)
- Gad1 (glutamate decarboxylase 1)
- Ghsr (growth hormone secretagogue receptor)

GO term: regulation of locomotion involved in locomotory behavior
Any process that modulates the frequency, rate, or extent of the self-propelled movement of a cell or organism from one location to another in a behavioral context; the aspect of locomotory behavior having to do with movement.
Identifier: GO:0090325
Parent terms: is a regulation of locomotion; is a regulation of behavior
Regulates: regulates locomotion involved in locomotory behavior
Child terms with annotated genes: positive regulation of locomotion involved in locomotory behavior (3); negative regulation of locomotion involved in locomotory behavior (4)
